abnormality of abdominal situs
Homo sapiens, Harmonizome dataset HPO Gene-Disease Associations

An abnormality of the abdominal situs, i.e., of the sidedness of the abdomin and its organs. (Human Phenotype Ontology, HP_0011620)

Link: http://compbio.charite.de/hpoweb/showterm?id=HP:0011620
Set type: phenotype
Association: gene-phenotype associations by mapping disease genes to disease phenotypes
Measurement: association by data aggregation

Genes (10):
- NODAL (nodal growth differentiation factor)
- CFC1 (cryptic, EGF-CFC family member 1)
- OTX2 (orthodenticle homeobox 2)
- NELFA (negative elongation factor complex member A)
- CFAP53 (cilia and flagella associated protein 53)
- LETM1 (leucine zipper and EF-hand containing transmembrane protein 1)
- ACTG2 (actin gamma 2, smooth muscle)
- NSD2 (nuclear receptor binding SET domain protein 2)
- PRRX1 (paired related homeobox 1)
- ZIC3 (Zic family zinc finger 3)
